Organism: Danio rerio
Source: FishEnrichr library GO Biological Process GeneRIF Predicted zscore
Set type: genes predicted for the term from their co-expression with genes already linked to it

Genes (83):
- snx5 (sorting nexin 5)
- irf3 (interferon regulatory factor 3)
- gadd45aa (growth arrest and DNA damage inducible alpha a)
- mmp14b (matrix metallopeptidase 14b (membrane-inserted))
- slc4a2a (solute carrier family 4 member 2a)
- ptpn9a (protein tyrosine phosphatase non-receptor type 9a)
- gba1 (glucosylceramidase beta 1)
- optn (optineurin)
- sting1 (stimulator of interferon response cGAMP interactor 1)
- irf8 (interferon regulatory factor 8)
- ifng1r (interferon gamma related)
- tnfb (tumor necrosis factor b (TNF superfamily, member 2))
- grk5 (G protein-coupled receptor kinase 5)
- slc12a3 (solute carrier family 12 member 3)
- havcr1 (hepatitis A virus cellular receptor 1)
- jupa (junction plakoglobin a)
- il6st (interleukin 6 cytokine family signal transduce)
- slc20a1b (solute carrier family 20 member 1b)
- hbaa1 (hemoglobin, alpha adult 1)
- egr1 (early growth response 1)
- il1b (interleukin 1, beta)
- egfra (epidermal growth factor receptor a (erythroblastic leukemia viral (v-erb-b) oncogene homolog, avian))
- pmaip1 (phorbol-12-myristate-13-acetate-induced protein 1)
- ptgdsb.1 (prostaglandin D2 synthase b, tandem duplicate 1)
- slc26a2 (solute carrier family 26 member 2)
- ar (androgen receptor)
- grna (granulin a)
- rpl3 (ribosomal protein L3)
- cxcl8b.1 (C-X-C motif chemokine ligand 8b, tandem duplicate 1)
- ctsk (cathepsin K)
- ptpn6 (protein tyrosine phosphatase non-receptor type 6)
- mpeg1.1 (macrophage expressed 1, tandem duplicate 1)
- pdlim5a (PDZ and LIM domain 5a)
- dusp6 (dual specificity phosphatase 6)
- trpv1 (transient receptor potential cation channel, subfamily V, member 1)
- nox1 (NADPH oxidase 1)
- cxcl8a (C-X-C motif chemokine ligand 8a)
- slc7a7 (solute carrier family 7 member 7)
- klf2b (KLF transcription factor 2b)
- rbp7a (retinol binding protein 7a, cellular)
- slc9a3.2 (solute carrier family 9 member A3, tandem duplicate 2)
- irf7 (interferon regulatory factor 7)
- tnfa (tumor necrosis factor a (TNF superfamily, member 2))
- tnfrsf1a (tumor necrosis factor receptor superfamily, member 1a)
- rgs2 (regulator of G protein signaling 2)
- socs1a (suppressor of cytokine signaling 1a)
- mafba (MAF bZIP transcription factor Ba)
- irf10 (interferon regulatory factor 10)
- pitpnaa (phosphatidylinositol transfer protein, alpha a)
- tspan36 (tetraspanin 36)
- aqp3a (aquaporin 3a)
- klf6a (KLF transcription factor 6a)
- ifi30a (IFI30 lysosomal thiol reductase a)
- socs3a (suppressor of cytokine signaling 3a)
- entpd1 (ectonucleoside triphosphate diphosphohydrolase 1)
- cxcl12a (C-X-C motif chemokine ligand 12a)
- enpp1 (ectonucleotide pyrophosphatase/phosphodiesterase 1)
- ehd1b (EH domain containing 1b)
- lyn (LYN proto-oncogene, Src family tyrosine kinase)
- pkz (protein kinase containing Z-DNA binding domains)
- xbp1 (X-box binding protein 1)
- il13 (interleukin 13)
- mcamb (melanoma cell adhesion molecule b)
- tnfsf13b (TNF superfamily member 13b)
- wnt5a (wingless-type MMTV integration site family, member 5a)
- cxcl11.1 (C-X-C motif chemokine ligand 11, tandem duplicate 1)
- erbb3b (erb-b2 receptor tyrosine kinase 3b)
- etv7 (ETS variant transcription factor 7)
- cxcl11.8 (C-X-C motif chemokine ligand 11, tandem duplicate 8)
- tmsb4x (thymosin beta 4 X-linked)
- cldnb (claudin b)
- il4r.1 (interleukin 4 receptor, tandem duplicate 1)
- mmp9 (matrix metallopeptidase 9)
- tlr3 (toll-like receptor 3)
- spi1b (Spi-1 proto-oncogene b)
- rnf213a (ring finger protein 213a)
- gna12a (G protein subunit alpha 12a)
- swap70b (switching B cell complex subunit SWAP70b)
- ponzr1 (plac8 onzin related protein 1)
- cd2ap (CD2 associated protein)
- inpp5d (inositol polyphosphate-5-phosphatase D)
- cd180 (CD180 molecule)
- atp1a1a.5 (ATPase Na+/K+ transporting subunit alpha 1a, tandem duplicate 5)

Set: type I interferon production (GO:0032606)
